# abnormal septum pellucidum morphology

Organism: Mus musculus
Source: Mouse Genome Informatics, Mammalian Phenotype annotations of single-gene genotypes

any structural anomaly of the thin, triangular, vertical membrane separating the anterior horns of the left and right lateral ventricles of the septum, which has strong projections to hypothalamic and midbrain regions and receives projections from the hippocampus and amygdala

Genes whose perturbation gives this phenotype (2):
- Hesx1 (homeobox gene expressed in ES cells): Hesx1<tm1Icar>/Hesx1<tm1Icar> PMID:9620767
- Bicd2 (BICD cargo adaptor 2): Bicd2<tm1.1Hgrd>/Bicd2<tm1.1Hgrd> PMID:24614806

Identifier: MP:0012004
Synonyms: abnormal lateral septum morphology; abnormal septum lucidum morphology
Parent terms: is a abnormal septum of telencephalon morphology
